Organism: Homo sapiens
Source: Harmonizome dataset Sanger Dependency Map Cancer Cell Line Proteomics
Set type: cell line
Association: gene-cell line associations by differential expression of genes across cell lines
Measurement: protein expression by mass spectrometry

Higher abundance (100):
AGO1, AHCYL1, ALAS1, ANXA3, ARHGAP5, ASH2L, ATAD1, ATP6AP1, ATP6AP2, BAG4, BCAP31, BOP1, BUD13, C19orf53, CCDC59, CDC42BPB, CEBPZ, CHID1, CIZ1, CMSS1, CORO2A, CTH, CYB5B, DCPS, DCUN1D5,
DDX10, DDX19A, DDX23, DDX24, DDX27, DHRS2, DKC1, EMD, ERCC4, EZR, FAM3A, FAM50A, FMR1, FUNDC2, G6PD, GCDH, GDA, GDI1, GINS1, GNB1L, GOLGA5, GORASP2, GSTM3, HMGB3, IDH3G,
IFT88, IL18, INF2, KRT23, KRT80, LARP4B, LOC101929355, MACROD1, MCDR3, MECP2, MICAL1, MRPL15, MRPL38, MRPS18A, NAPG, NOC2L, NOP9, NSDHL, OSBPL8, PABPC4, PARD3B, PDP1, PNKP, PTGES2, PUM3,
PUS1, RAD50, RBM39, RBMX2, SCAMP2, SGPL1, SNRNP70, SPEN, SPTLC1, SPTLC2, SUPV3L1, TBL3, TCOF1, TGFB2, TMEM41B, TMLHE, TRBV7-6, TRMT2A, TXNRD2, UBE4A, UTP18, VMA21, WDR36, WFS1, ZNF185

Lower abundance (97):
- ABAT (4-aminobutyrate aminotransferase)
- ACSS1 (acyl-CoA synthetase short chain family member 1)
- ACTR10 (actin related protein 10)
- ADISSP (adipose secreted signaling protein)
- AHCYL2 (adenosylhomocysteinase like 2)
- AP3M1 (adaptor related protein complex 3 subunit mu 1)
- ARK2N (arkadia (RNF111) N-terminal like PKA signaling regulator 2N)
- ARL2BP (ARF like GTPase 2 binding protein)
- ASF1B (anti-silencing function 1B histone chaperone)
- ATPAF2 (ATP synthase mitochondrial F1 complex assembly factor 2)
- AURKAIP1 (aurora kinase A interacting protein 1)
- C12orf57 (chromosome 12 open reading frame 57)
- CCDC71L (coiled-coil domain containing 71 like)
- CCNYL1 (cyclin Y like 1)
- CCP110 (centriolar coiled-coil protein 110)
- CDC42EP5 (CDC42 effector protein 5)
- CDX2 (caudal type homeobox 2)
- CEP170B (centrosomal protein 170B)
- CFAP47 (cilia and flagella associated protein 47)
- CHAF1A (chromatin assembly factor 1 subunit A)
- CHCHD1 (coiled-coil-helix-coiled-coil-helix domain containing 1)
- CKS2 (CDC28 protein kinase regulatory subunit 2)
- COX5B (cytochrome c oxidase subunit 5B)
- COX6A1 (cytochrome c oxidase subunit 6A1)
- COX6B1 (cytochrome c oxidase subunit 6B1)
- CRAT (carnitine O-acetyltransferase)
- DAXX (death domain associated protein)
- DBT (dihydrolipoamide branched chain transacylase E2)
- DOCK7 (dedicator of cytokinesis 7)
- DOHH (deoxyhypusine hydroxylase)
- DPH2 (diphthamide biosynthesis 2)
- DUSP12 (dual specificity phosphatase 12)
- FAM32A (family with sequence similarity 32 member A)
- FBLN1 (fibulin 1)
- FKRP (fukutin related protein)
- GATB (glutamyl-tRNA amidotransferase subunit B)
- GCG (glucagon)
- GDAP2 (ganglioside induced differentiation associated protein 2)
- GNAI2 (G protein subunit alpha i2)
- GNAI3 (G protein subunit alpha i3)
- GNAT2 (G protein subunit alpha transducin 2)
- GNG5 (G protein subunit gamma 5)
- GSK3A (glycogen synthase kinase 3 alpha)
- HERC4 (HECT and RLD domain containing E3 ubiquitin protein ligase 4)
- HFE (homeostatic iron regulator)
- HNRNPDL (heterogeneous nuclear ribonucleoprotein D like)
- HRCT1 (histidine rich carboxyl terminus 1)
- HSCB (HscB mitochondrial iron-sulfur cluster cochaperone)
- IKBKB (inhibitor of nuclear factor kappa B kinase subunit beta)
- KIF14 (kinesin family member 14)
- KIF7 (kinesin family member 7)
- LAGE3 (L antigen family member 3)
- LAMTOR4 (late endosomal/lysosomal adaptor, MAPK and MTOR activator 4)
- LIMD1 (LIM domain containing 1)
- LOC105369582
- LOC105371966
- LRRC8D (leucine rich repeat containing 8 VRAC subunit D)
- MATN3 (matrilin 3)
- MCRIP2 (MAPK regulated corepressor interacting protein 2)
- METTL9 (methyltransferase 9, His-X-His N1(pi)-histidine)
- MEX3C (mex-3 RNA binding family member C)
- MVB12B (multivesicular body subunit 12B)
- NUDT16 (nudix hydrolase 16)
- OXLD1 (oxidoreductase like domain containing 1)
- PARP14 (poly(ADP-ribose) polymerase family member 14)
- PHF14 (PHD finger protein 14)
- PLCG1 (phospholipase C gamma 1)
- PPP4R1 (protein phosphatase 4 regulatory subunit 1)
- PRPF38B (pre-mRNA processing factor 38B)
- PRR12 (proline rich 12)
- PTRHD1 (peptidyl-tRNA hydrolase domain containing 1)
- RAI1 (retinoic acid induced 1)
- RANBP10 (RAN binding protein 10)
- RBM3 (RNA binding motif protein 3)
- RBMXL1 (RBMX like 1)
- RBPMS (RNA binding protein, mRNA processing factor)
- RETSAT (retinol saturase)
- RNF138 (ring finger protein 138)
- RPS27L (ribosomal protein S27 like)
- RUNX2 (RUNX family transcription factor 2)
- SACK1D (scaffolding CK1 anchoring protein D)
- SNX30 (sorting nexin family member 30)
- SOAT1 (sterol O-acyltransferase 1)
- SPC24 (SPC24 component of NDC80 kinetochore complex)
- SPTA1 (spectrin alpha, erythrocytic 1)
- SRC (SRC proto-oncogene, non-receptor tyrosine kinase)
- STAT3 (signal transducer and activator of transcription 3)
- TAF12 (TATA-box binding protein associated factor 12)
- TAF7 (TATA-box binding protein associated factor 7)
- TCF12 (transcription factor 12)
- TMEM98 (transmembrane protein 98)
- TMX4 (thioredoxin related transmembrane protein 4)
- UBTD1 (ubiquitin domain containing 1)
- UNC119B (unc-119 lipid binding chaperone B)
- USP47 (ubiquitin specific peptidase 47)
- WFIKKN2 (WAP, follistatin/kazal, immunoglobulin, kunitz and netrin domain containing 2)
- ZMYM3 (zinc finger MYM-type containing 3)

Gene set: SW837
Link: https://cellmodelpassports.sanger.ac.uk/passports/SIDM00833
